Gene set: PMC3185579__F3
Species: Homo sapiens
Database: Harmonizome dataset PFOCR Pathway Figure Associations 2023
Description: TLR-dependent and independent IFN-I induction, signaling and action (Pathway Figure Optical Character Recognition, )
Study: PMC3185579
Link: https://pfocr.wikipathways.org/figures/PMC3185579__F3.html
Set type: pathway

Genes (19):
- IRF9 (interferon regulatory factor 9)
- STAT1 (signal transducer and activator of transcription 1)
- ATF2 (activating transcription factor 2)
- TLR9 (toll like receptor 9)
- TBK1 (TANK binding kinase 1)
- TLR7 (toll like receptor 7)
- IRF7 (interferon regulatory factor 7)
- TLR8 (toll like receptor 8)
- MYD88 (MYD88 innate immune signal transduction adaptor)
- ISG15 (ISG15 ubiquitin like modifier)
- IRF3 (interferon regulatory factor 3)
- IRF5 (interferon regulatory factor 5)
- STAT2 (signal transducer and activator of transcription 2)
- TYK2 (tyrosine kinase 2)
- ISG20 (interferon stimulated exonuclease gene 20)
- MX1 (MX dynamin like GTPase 1)
- RNASEL (ribonuclease L)
- TRIM50 (tripartite motif containing 50)
- TLR3 (toll like receptor 3)
